Organism: Homo sapiens
Source: Harmonizome dataset PFOCR Pathway Figure Associations 2024
Set type: pathway
Association: protein-pathway associations extracted from figures in published literature
Measurement: association by literature curation

Genes (14):
BAD, BCR, CD19, EIF4B, EIF4E, GRB2, MTOR, MYC, PTEN, RBL2, RHEB, RXRA, SYK, TSC2

Gene set: PMC10608708__F7
Mapping of the top targets in the PI3K-AKT signaling pathway (Pathway Figure Optical Character Recognition, )
Study: PMC10608708
Link: https://pfocr.wikipathways.org/figures/PMC10608708__F7.html
